diencephalon development
Danio rerio, Gene Ontology annotations

The process whose specific outcome is the progression of the diencephalon over time, from its formation to the mature structure. The diencephalon is the paired caudal parts of the prosencephalon from which the thalamus, hypothalamus, epithalamus and subthalamus are derived; these regions regulate autonomic, visceral and endocrine function, and process information directed to the cerebral cortex.

Identifier: GO:0021536
Parent terms: is a animal gross anatomical part developmental process; part of forebrain development
Child terms with annotated genes: epithalamus development (16); subthalamus development (1); mammillary body development (2); thalamus development (3); hypothalamus development (16); pineal gland development (5); pituitary gland development (15); determination of left/right asymmetry in diencephalon (5); diencephalon morphogenesis (2)
Aspect: biological process
Evidence codes: IEA electronic annotation; IGI genetic interaction; IMP mutant phenotype

Genes annotated directly (13):
- csrnp1b (cysteine and serine rich nuclear protein 1b): acts upstream of or within, IMP PMID:19544579
- pitx3 (paired-like homeodomain 3): involved in, IEA
- arnt2 (aryl hydrocarbon receptor nuclear translocator 2): acts upstream of or within, IMP PMID:19234064
- fezf2 (FEZ family zinc finger 2): acts upstream of or within, IMP PMID:17164418
- smo (smoothened, frizzled class receptor): acts upstream of or within, IGI with ZFIN:ZDB-GENO-080605-1, ZFIN:ZDB-MRPHLNO-070522-3 PMID:18358464
- sim1a (SIM bHLH transcription factor 1a): acts upstream of or within, IMP PMID:19234064
- pitx2 (paired-like homeodomain 2): involved in, IEA
- dla (deltaA): acts upstream of or within, IGI with ZFIN:ZDB-GENO-120731-2 PMID:21148001; IGI with ZFIN:ZDB-GENO-120731-3 PMID:21148001; IGI with ZFIN:ZDB-GENO-120731-4 PMID:21148001; IMP PMID:21148001
- fgf16 (fibroblast growth factor 16): acts upstream of or within, IMP PMID:25357195
- dlb (deltaB): acts upstream of or within, IGI with ZFIN:ZDB-GENO-120731-2 PMID:21148001; IGI with ZFIN:ZDB-GENO-120731-3 PMID:21148001; IGI with ZFIN:ZDB-GENO-120731-4 PMID:21148001; IMP PMID:21148001
- mib1 (MIB E3 ubiquitin protein ligase 1): acts upstream of or within, IMP PMID:21148001
- shha (sonic hedgehog signaling molecule a): acts upstream of or within, IGI with ZFIN:ZDB-GENO-070406-1, ZFIN:ZDB-MRPHLNO-070522-3 PMID:18358464
- gdnfa (glial cell derived neurotrophic factor a): acts upstream of or within, IMP PMID:32583440

Further genes annotated to more specific terms (44):
ndnf, daam1a, fgf3, wif1, etv5b, lhx2b, lhx4, ulk2, sox2, acvr1l, ascl1a, lgr4, oxtra, lhx9, cars2, notch1a, greb1, dzip1, gpr101, neurog1, gli1, wls, neurod4, rax, spaw,
med12, sox14, disp1, wnt4, prop1, nr2e3, six1b, bsx, foxh1, arxa, dand5, lef1, nsfa, tdgf1, dmrta2, tbx2b, pax6b, tbxta, otpb
